Organism: Homo sapiens
Source: Orphanet rare diseases and associated genes

Associated genes (1):
- HPRT1 (hypoxanthine phosphoribosyltransferase 1): disease-causing germline mutation(s) (loss of function)

Disease: Lesch-Nyhan syndrome
A form of hypoxanthine-guanine phosphoribosyltransferase (HPRT) deficiency characterized by uric acid overproduction, severe motor dysfunction, intellectual disability, and self-injurious behaviour (SIB).
Identifier: ORPHA:510
Parent terms: is a Hypoxanthine-guanine phosphoribosyltransferase deficiency
